Organism: Canis lupus familiaris
Source: Gene Ontology annotations
Aspect: molecular function
Evidence codes: IBA biological aspect of ancestor; IEA electronic annotation

Genes annotated directly (2):
- A0A8I3PCY4: enables, IBA; IEA
- NANP (N-acetylneuraminic acid phosphatase): enables, IBA; IEA

GO term: N-acylneuraminate-9-phosphatase activity
Catalysis of the reaction: N-acylneuraminate 9-phosphate + H2O = N-acylneuraminate + phosphate.
Identifier: GO:0050124
Parent terms: is a phosphatase activity
